Organism: Sus scrofa
Source: Gene Ontology annotations
Aspect: biological process
Evidence codes: IEA electronic annotation; ISS sequence or structural similarity

Genes annotated directly (2):
- SOX10 (SRY-box transcription factor 10): involved in, ISS
- FGF10 (fibroblast growth factor 10): involved in, IEA

GO term: lacrimal gland development
The process whose specific outcome is the progression of the lacrimal gland over time, from its formation to the mature structure. The lacrimal gland produces secretions that lubricate and protect the cornea of the eye.
Identifier: GO:0032808
Parent terms: is a gland development; part of exocrine system development
